Organism: Homo sapiens
Source: Harmonizome dataset GAD Gene-Disease Associations
Set type: disease
Association: gene-disease associations curated from genetic association studies
Measurement: genetic association by data aggregation from genome-wide association and other genetic association studies

Genes (15):
ABCA1, ANGPTL3, APOA5, APOB, CETP, GALNT2, GCKR, LCAT, LIPC, LPL, MMAB, MVK, SLC35G5, TRIB1, XKR6

Set: dyslipidemias; hypertriglyceridemia
disease cluster belonging to disease group metabolic (Genetic Association Database)
